Gene list: RSBN1L
Species: Homo sapiens
Database: Enrichr library BioPlex 2017
Set type: proteins that physically interact with the named protein or belong to its complex
Resource: http://bioplex.hms.harvard.edu/

Genes (11):
- CDX1 (caudal type homeobox 1)
- CLK2 (CDC like kinase 2)
- EAF1 (ELL associated factor 1)
- NKAP (NFKB activating protein)
- PNN (pinin, desmosome associated protein)
- RBM34 (RNA binding motif protein 34)
- RNPS1 (RNA binding protein with serine rich domain 1)
- RPL14 (ribosomal protein L14)
- RSBN1 (round spermatid basic protein 1)
- SRRM2 (serine/arginine repetitive matrix 2)
- ZRANB2 (zinc finger RANBP2-type containing 2)
